# Neurotoxicity

Organism: Homo sapiens
Source: miEAA, TAM Function precursor

microRNAs (20):
- hsa-mir-10a
- hsa-mir-10b
- hsa-mir-1226
- hsa-mir-132
- hsa-mir-16-1
- hsa-mir-16-2
- hsa-mir-184
- hsa-mir-19a
- hsa-mir-210
- hsa-mir-22
- hsa-mir-25
- hsa-mir-27b
- hsa-mir-297
- hsa-mir-7-1
- hsa-mir-7-2
- hsa-mir-7-3
- hsa-mir-92a-1
- hsa-mir-92a-2
- hsa-mir-92b
- hsa-mir-96
